# DOCEBENONE

Organism: Homo sapiens
Source: Probes & Drugs

Targets (32):
- BLM (BLM RecQ like helicase): biochemical pActivity 5.05
- MAPT (microtubule associated protein tau): biochemical pActivity 4.68
- CYP2D6 (cytochrome P450 family 2 subfamily D member 6 (gene/pseudogene)): biochemical pActivity 4.5
- CYP3A4 (cytochrome P450 family 3 subfamily A member 4): biochemical pActivity 6.1
- TGR: biochemical pActivity 5.05
- FFP: biochemical pActivity 4.3
- ALOX5 (arachidonate 5-lipoxygenase): inhibitor; biochemical pActivity 5.77; cellular pActivity 6.38
- PMP22 (peripheral myelin protein 22): biochemical pActivity 4.12
- MEN1 (menin 1): biochemical pActivity 5.1
- MAPK1 (mitogen-activated protein kinase 1): biochemical pActivity 4.5
- TSHR (thyroid stimulating hormone receptor): biochemical pActivity 5.2
- KMT2A (lysine methyltransferase 2A): biochemical pActivity 5.1
- CYP2C19 (cytochrome P450 family 2 subfamily C member 19): biochemical pActivity 5.3
- GMNN (geminin DNA replication inhibitor): biochemical pActivity 4.65
- NFKB1 (nuclear factor kappa B subunit 1): biochemical pActivity 4.85
- ALOX15 (arachidonate 15-lipoxygenase): biochemical pActivity 5.0
- FBXO3 (F-box protein 3): biochemical pActivity 4.78
- ALDH1A1 (aldehyde dehydrogenase 1 family member A1): biochemical pActivity 4.85
- MTOR (mechanistic target of rapamycin kinase): cellular pActivity 4.73
- CYP2C9 (cytochrome P450 family 2 subfamily C member 9): biochemical pActivity 5.3
- NFO: biochemical pActivity 4.95
- FTL (ferritin light chain): biochemical pActivity 4.6
- POLB (DNA polymerase beta): biochemical pActivity 4.65
- HPGD (15-hydroxyprostaglandin dehydrogenase): biochemical pActivity 4.45
- NPSR1 (neuropeptide S receptor 1): biochemical pActivity 4.8
- APEX1 (apurinic/apyrimidinic endodeoxyribonuclease 1): biochemical pActivity 4.85
- LAP (Laryngeal adductor paralysis): biochemical pActivity 4.27
- CHRM1 (cholinergic receptor muscarinic 1): biochemical pActivity 4.75
- NR1I2 (nuclear receptor subfamily 1 group I member 2): biochemical pActivity 4.9; cellular pActivity 4.85
- KDM4E (lysine demethylase 4E): biochemical pActivity 4.85
- LMNA (lamin A/C): biochemical pActivity 4.9
- HIF1A (hypoxia inducible factor 1 subunit alpha): biochemical pActivity 5.1
